Organism: Mus musculus
Source: MSigDB 2026.2.Mm, GO biological process

Members (547):
1600014C10Rik, 9930111J21Rik1, Abi2, Acbd5, Acer2, Acvr2a, Adcy10, Adra1a, Adrb2, Afg2b, Ager, Akt1, Ambra1, Anxa7, Ap4m1, Ap5z1, Arfip2, Arhgap26, Arl8b, Armc3, Arsa, Arsb, Ate1, Atf6, Atg10,
Atg101, Atg12, Atg13, Atg14, Atg16l1, Atg16l2, Atg2a, Atg2b, Atg3, Atg4a, Atg4b, Atg4c, Atg4d, Atg5, Atg7, Atg9a, Atg9b, Atm, Atp13a2, Atp2a2, Atp5if1, Atp6v0a1, Atp6v0a2, Atp6v0a4, Aup1,
Bag3, BC004004, Bcas3, Bcl2, Bcl2l11, Bcl2l13, Becn1, Becn2, Bid, Bmal1, Bmf, Bnip3, Bnip3l, Bok, Btrc, C9orf72, Calcoco2, Calm1, Calm2, Calm3, Camkk2, Capn10, Casp1, Ccny, Cdc37,
Cdk16, Cdk5rap3, Cdkn2a, Cers1, Chek2, Chmp1a, Chmp1b, Chmp2a, Chmp2b, Chmp3, Chmp4b, Chmp4c, Chmp5, Chmp6, Chmp7, Cisd1, Cisd2, Clec16a, Cln3, Clu, Col6a1, Cptp, Creg1, Cryba1, Csnk1a1,
Csnk2a1, Ctsa, Ctsd, Cttn, Cul1, Dap, Dapk1, Dapl1, Dcaf12, Dcn, Ddit3, Ddrgk1, Dele1, Depdc5, Depp1, Deptor, Dhrsx, Diaph3, Dnajc16, Dnm1l, Dnm2, Dram1, Dram2, Drd2, Drd3,
Efnb1, Egfr, Ehmt2, Ei24, Eif2ak1, Eif2s1, Eif4g1, Eif4g2, Elapor1, Elavl1, Elp6, Emc6, Endog, Ep300, Epg5, Ephb2, Epm2a, Ercc4, Erfe, Eva1a, F830016B08Rik, Fbxl2, Fbxl4, Fbxo7, Fbxw7,
Fez1, Fez2, Fkbp8, Flcn, Foxk1, Foxk2, Foxo1, Foxo3, Fundc1, Fundc2, Fyco1, Gaa, Gabarap, Gabarapl1, Gabarapl2, Gata4, Gba1, Gfap, Gimap6, Gm12185, Gm4841, Gm5431, Gm5849, Gnai3, Golga2,
Gopc, Gpr137, Gpr137b, Gpsm1, Gsk3a, Gsk3b, Gusb, Hdac10, Hdac6, Herc1, Hif1a, Hk2, Hmga1, Hmgb1, Hmox1, Hpse, Hspa8, Hspb8, Htra2, Htt, Huwe1, Ifnb1, Ifng, Ift20, Ift88,
Igtp, Iigp1, Ikbkg, Il10, Il10ra, Il3, Il4, Inhba, Irgm1, Irgm2, Irgq, Itgb4, Kat5, Kat8, Kcmf1, Kdm4a, Kdr, Keap1, Klhl22, Lamp2, Lamp3, Lamtor1, Larp1, Lep, Lepr,
Lgals8, Lmx1b, Lrba, Lrrk2, Lrsam1, Lyn, Lypla1, Lzts1, Map1lc3a, Map1lc3b, Map2k1, Map3k7, Mapk15, Mapk3, Mapt, Mcl1, Mcoln1, Mefv, Mfn2, Mfsd8, Mid2, Mlst8, Moap1, Mtcl1, Mtcl2,
Mtcl3, Mtdh, Mtm1, Mtmr3, Mtmr9, Mtor, Mul1, Myo5a, Naglu, Nampt, Nbr1, Nhlrc1, Nipsnap1, Nipsnap2, Nipsnap3a, Nipsnap3b, Nlrp6, Nod1, Nod2, Npc1, Nprl3, Nrbf2, Nrbp2, Nupr1, Ogt,
Oma1, Optn, Ormdl3, Pacs2, Pafah1b2, Parl, Pdcd6ip, Pdzd8, Pex10, Pex12, Pex2, Pex5, Phb2, Phf23, Pik3c2a, Pik3c2b, Pik3c3, Pik3r2, Pik3r4, Pikfyve, Pim2, Pink1, Pip4k2a, Pip4k2b, Pip4k2c,
Pjvk, Plaa, Plekhf1, Plekhm1, Plekhm2, Plk2, Plk3, Pmp22, Pnpla5, Poldip2, Pptc7, Prkaa1, Prkaa2, Prkd1, Prkn, Psen1, Psmd14, Ptk2, Ptpn22, Pycard, Qsox1, Rab12, Rab19, Rab1a, Rab1b,
Rab23, Rab24, Rab2a, Rab2b, Rab33a, Rab33b, Rab37, Rab39, Rab39b, Rab3gap1, Rab3gap2, Rab43, Rab7, Rab8a, Ralb, Rasip1, Rb1cc1, Rbx1, Retreg1, Retreg2, Retreg3, Rheb, Rimoc1, Ripk2, Rmc1,
Rnf152, Rnf186, Rnf213, Rnf31, Rnf41, Rnf5, Rock1, Rpgr, Rps6kb1, Rptor, Rraga, Rragb, Rragc, Rragd, Rubcn, Rubcnl, Rufy4, S100a8, S100a9, Scarb2, Scfd1, Scoc, Sec22b, Sesn1, Sesn2,
Sesn3, Setd2, Sh3bp4, Sh3glb1, Sirt1, Sirt2, Slc25a4, Slc25a46, Slc25a5, Slc35d3, Slc7a5, Smcr8, Smo, Smurf1, Snap29, Snapin, Snca, Snf8, Snrnp70, Snx14, Snx18, Snx30, Snx4, Snx7, Spart,
Spata18, Spata33, Spg11, Sptlc1, Sptlc2, Sqstm1, Srebf1, Srpx, Stam, Stam2, Stat3, Stbd1, Sting1, Stk11, Stk38l, Stub1, Stx12, Stx17, Supt5, Svip, Syk, Synpo2, Syt11, Tbc1d12, Tbc1d14,
Tbc1d25, Tbc1d5, Tbk1, Tcirg1, Tecpr1, Tex264, Tfeb, Tgtp1, Tgtp2, Ticam1, Tigar, Timm23, Tlr2, Tlr9, Tmem39a, Tmem41b, Tmem59, Tmem74, Tnfaip3, Tom1, Tomm7, Tpcn1, Tpcn2, Tpt1, Traf6,
Trappc4, Trem2, Trib3, Trim12c, Trim13, Trim17, Trim21, Trim23, Trim25, Trim27, Trim30a, Trim30c, Trim30d, Trim32, Trim5, Trim65, Trim8, Trp53, Trp53inp1, Trp53inp2, Tsc1, Tsc2, Tspo, Uba5, Ubac2,
Ube2a, Ube3c, Ubqln1, Ubqln2, Ubqln4, Ubr4, Ubxn6, Ufc1, Ufl1, Ufm1, Ulk1, Ulk2, Ulk3, Umod, Usp10, Usp13, Usp20, Usp30, Usp33, Usp36, Usp7, Uvrag, Vamp8, Vcp, Vdac1,
Vhl, Vmp1, Vps11, Vps13a, Vps13c, Vps13d, Vps16, Vps18, Vps25, Vps33a, Vps37b, Vps37c, Vps39, Vps41, Vps4a, Vps4b, Vps51, Vti1a, Vti1b, Wac, Washc1, Wdfy3, Wdr24, Wdr41, Wdr45,
Wdr45b, Wdr47, Wdr6, Wdr81, Wipi1, Wipi2, Wnk1, Xbp1, Xpa, Ykt6, Yod1, Zc3h12a, Zdhhc12, Zdhhc19, Zfp418, Zfyve1, Zfyve26, Zkscan3, Zmpste24, Znrf1, Znrf2, Zranb1

Gene list: GOBP_PROCESS_UTILIZING_AUTOPHAGIC_MECHANISM
process utilizing autophagic mechanism
Exact source: GO:0061919
